# Coenzyme Q10

Organism: Homo sapiens
Source: DSigDB
Evidence: text mining of abstracts

Genes named with it (38):
- SLC25A20 (solute carrier family 25 member 20): PMID 21183487, 21556144, 22022971, 19803744, 20570756
- IVNS1ABP (influenza virus NS1A binding protein): PMID 20459120, 21721533, 20074573, 22653752, 24063851, 22079202
- CBS (cystathionine beta-synthase): PMID 22081720, 21311971, 20549355, 23504189, 22021579
- NDUFS7 (NADH:ubiquinone oxidoreductase core subunit S7): PMID 22484275, 20214873, 20493164, 20632077, 22079202, 20628895
- ATP8A2 (ATPase phospholipid transporting 8A2): PMID 22194970, 22465812, 22432044, 22001430, 20889762, 21251020
- TAS2R62P (taste 2 receptor member 62, pseudogene): PMID 23039043, 22985599, 23086143, 20937244, 23500531, 20558724
- DDR2 (discoidin domain receptor tyrosine kinase 2): PMID 24705332, 20026010, 20026010, 22798183, 22823520
- AKR1B1 (aldo-keto reductase family 1 member B): PMID 23266363, 20306188, 20559622, 23275508, 24509930
- CYTL1 (cytokine like 1): PMID 24363296, 24599897, 22753524, 23625231, 24132729, 21225342
- COQ8A (coenzyme Q8A): PMID 24907944, 23718125, 21296186, 21296186, 22593570, 24164873
- INS (insulin): PMID 19650713, 24907219, 21151885, 20876714, 22961760, 24117256
- C12orf57 (chromosome 12 open reading frame 57): PMID 19767363, 22753524, 24633862, 20567903, 23918786, 23606480
- SLC7A1 (solute carrier family 7 member 1): PMID 21257696, 20034476, 19648350, 24221990, 20817840, 24105944
- ETFB (electron transfer flavoprotein subunit beta): PMID 21844807, 21321959, 21596162, 20501910, 20937244, 21788362
- WDTC1 (WD and tetratricopeptide repeats 1): PMID 22982742, 23039043, 21664911, 23255162, 20689595, 22564751
- HPD (4-hydroxyphenylpyruvate dioxygenase): PMID 24384733, 22160186, 24049047, 20226852, 21339825, 23621001
- RHO (rhodopsin): PMID 21989945, 24705332, 21886454, 22523243, 22661471, 23199061
- NDUFA5 (NADH:ubiquinone oxidoreductase subunit A5): PMID 21774485, 22326235, 23417064, 21454533, 22683795, 21568854
- COLEC11 (collectin subfamily member 11): PMID 22244837, 21745495, 22465812, 22465812, 20170652, 22735617
- FOXC2 (forkhead box C2): PMID 24059527, 22580197, 23671667, 20632077, 23543743, 24089531
- DHODH (dihydroorotate dehydrogenase (quinone)): PMID 20034791, 20183850, 22245049, 21251930, 23555823, 21685321
- PDSS2 (decaprenyl diphosphate synthase subunit 2): PMID 20051244, 21983691, 21567994, 20663955, 21871565, 24911838
- OPTN (optineurin): PMID 21599651, 22582012, 22166075, 21035093, 23718125, 20100456
- COQ9 (coenzyme Q9): PMID 24333474, 22408414, 20889762, 23592193, 21518260, 23255162
- FES (FES proto-oncogene, tyrosine kinase): PMID 20861902, 20497375, 23519815, 21204938, 21701815
- ROS1 (ROS proto-oncogene 1, receptor tyrosine kinase): PMID 23333272, 21835277, 20825366, 21779957, 24681637, 20211595
- HSD17B6 (hydroxysteroid 17-beta dehydrogenase 6): PMID 22326235, 22683795, 21568854, 23410725, 20192260, 23030959
- ATP4A (ATPase H+/K+ transporting subunit alpha): PMID 21822288, 21886480, 21886480, 21767496, 22580197, 22580197
- CYCS (cytochrome c, somatic): PMID 23449521, 19739941, 23812712, 22015496, 21187048, 24246637
- GLUD1 (glutamate dehydrogenase 1): PMID 22573324, 22889736, 23322652, 20215780, 20215780
- COQ2 (coenzyme Q2, polyprenyltransferase): PMID 23774949, 21518260, 20689595, 23816342, 24406904, 22231380
- MT-CYB (mitochondrially encoded cytochrome b): PMID 21112412, 19892700, 22481982, 23567871, 20025846, 22750028
- AK5 (adenylate kinase 5): PMID 20729310, 21828017, 20709915, 20305060, 23446703, 21724960
- PDSS1 (decaprenyl diphosphate synthase subunit 1): PMID 20889762, 20421194, 21950843, 21296186, 24406904
- DECR1 (2,4-dienoyl-CoA reductase 1): PMID 21882037, 20632077, 22132057, 20659764, 23886887, 21832062
- COQ6 (coenzyme Q6, monooxygenase): PMID 21944752, 24140869, 24911838, 24470391, 24406904, 22231380
- BBS9 (Bardet-Biedl syndrome 9): PMID 23264502, 24639241, 23793855, 20936429, 23243096, 23024141
- GPX1 (glutathione peroxidase 1): PMID 22372825, 20034476, 23092657, 22472017, 20870416
